Organism: Homo sapiens
Source: Gene Ontology annotations
Aspect: biological process
Evidence codes: IBA biological aspect of ancestor; IDA direct assay; IEA electronic annotation; IMP mutant phenotype; ISS sequence or structural similarity; TAS traceable author statement

Genes annotated directly (10):
- CBLB (Cbl proto-oncogene B): involved in, TAS PMID:7784085
- IPO5 (importin 5): involved in, TAS PMID:9114010; ISS; IEA
- KPNA1 (karyopherin subunit alpha 1): involved in, TAS PMID:7754385; IDA PMID:7892216; IDA PMID:8692858; IBA; 1 more
- KPNA2 (karyopherin subunit alpha 2): involved in, IDA PMID:17324944; IDA PMID:28991411; IBA
- KPNA3 (karyopherin subunit alpha 3): involved in, TAS PMID:9435235; IBA; IEA
- KPNA4 (karyopherin subunit alpha 4): involved in, IDA PMID:10567565; IDA PMID:38512451; TAS PMID:9395085; IBA; 1 more
- KPNA5 (karyopherin subunit alpha 5): involved in, TAS PMID:9395085; IBA; IEA
- KPNA6 (karyopherin subunit alpha 6): involved in, TAS PMID:9395085; IBA; IEA
- KPNB1 (karyopherin subunit beta 1): involved in, IDA PMID:14645851; TAS PMID:7627554; ISS; ISS (part of positive regulation of cholesterol biosynthetic process)
- RANBP2 (RAN binding protein 2): involved in, IMP PMID:7603572; IBA

Genes annotated directly: involved in, IBA (9):
- RGPD4 (RANBP2 like and GRIP domain containing 4)
- NUP54 (nucleoporin 54)
- NUP35 (nucleoporin 35)
- RGPD2 (RANBP2 like and GRIP domain containing 2)
- RGPD3 (RANBP2 like and GRIP domain containing 3)
- RGPD1 (RANBP2 like and GRIP domain containing 1)
- RGPD5 (RANBP2 like and GRIP domain containing 5)
- RGPD8 (RANBP2 like and GRIP domain containing 8)
- KPNA7 (karyopherin subunit alpha 7)

GO term: NLS-bearing protein import into nucleus
The directed movement of a protein bearing a nuclear localization signal (NLS) from the cytoplasm into the nucleus, across the nuclear envelope.
Identifier: GO:0006607
Synonyms: NLS-bearing substrate import into cell nucleus; NLS-bearing substrate import into nucleus; NLS-bearing substrate transport from cytoplasm to nucleus; NLS-bearing substrate-nucleus import
Parent terms: is a protein import into nucleus
